energy reserve metabolic process (GO:0006112)
Saccharomyces cerevisiae, YeastEnrichr library GO Biological Process 2018

Set type: genes annotated to a Gene Ontology biological process

Genes (14):
- AAP1 (arginine/alanine aminopeptidase)
- BMH1 (14-3-3 family protein BMH1)
- BMH2 (14-3-3 family protein BMH2)
- GAC1 (protein phosphatase regulator GAC1)
- GIP2 (Gip2p)
- GLC7 (type 1 serine/threonine-protein phosphatase catalytic subunit GLC7)
- PPG1 (putative serine/threonine-protein kinase PPG1)
- REG1 (protein phosphatase regulator REG1)
- RGI1 (Rgi1p)
- RGI2 (Rgi2p)
- SHP1 (protein phosphatase regulator SHP1)
- UGP1 (UTP glucose-1-phosphate uridylyltransferase)
- YHL012W (UTP--glucose-1-phosphate uridylyltransferase)
- YPI1 (type 1 protein phosphatase-activating protein YPI1)
